Organism: Rattus norvegicus
Source: miEAA, GO Annotations indirect mature

microRNAs (1):
rno-miR-375-3p

microRNA set: pyruvate dehydrogenase (acetyl-transferring) kinase activity (GO:0004740)
